TRPS1 (transcriptional repressor GATA binding 1)
Homo sapiens, ChEA3 tissue library, ovary

Content: genes co-expressed with the factor in samples of this tissue

Co-expressed genes (300):
CHI3L1, LDLRAD4, SPN, UBA7, APOL6, SMARCA2, ZNF652, NFIB, SSX5, NLRC3, CTC-369M3.1, SKIDA1, IGLJ1, CHRM2, IGKV1-27, GRIK3, IGHV3-11, GS1-541M1.2, SFTPD, TIRAP, CD99P1, CAMP, DYRK1A, MMP9, NKD2,
RBM33, IGHJ3P, MNT, CEBPA, NFASC, SYT2, CIITA, IGKV4-1, ANTXRL, GRB10, TAPBPL, TRBC1, RP11-638L3.2, TIGIT, ALDH7A1P2, HLA-C, IGHG4, KCNC4, BNC2, ABCB5, PRKD2, CSF2RBP1, CHRNB1, SLC22A20P, NLRP1,
LGALS9, A2M, RP11-51E20.1, ITPKB, NOS1, NUS1P1, ZBTB37, LAIR1, IGHV3-21, RASEF, ZNF462, ARHGEF37, SAMD12, SHFL, NPIPB4, CAMK4, LDB3, IGLV1-51, RP11-1023L17.2, OBSCN, PCDH7, CHI3L2, ZBTB12BP, CAPS, FNIP2,
IGHVIV-44-1, NFATC1, ZNF264, RP11-404F10.5, IGSF9, LIMD2, NLRC5, IGHA1, IGHV5-51, RP5-926E3.1, CACNA1H, RREB1, ANKRD35, JAKMIP3, TMC8, INPP5D, MPEG1, CH17-212P11.4, IFI6, DLGAP3, GAS6, TRANK1, IGHA2, EMID1, RFX3,
PTP4A3, STAT2, CTC-523E23.9, AC003006.7, SLC45A4, BAZ2A, PSD4, LRRC74B, LRMDA, CYP4X1, FERMT3, TAPBP, TMEM63A, VGLL4, SBK1, ASH1L, PIGR, RGMA, DGKA, GRHL2, TNRC6B, CBFA2T2, ZFHX3, IGLV3-9, SPATA13,
RP11-1023L17.1, IL22RA2, PARP10, APOL3, STAT5A, ZBTB20, CCDC32, NAPSB, BCL11B, TARBP1, LIMD1, ZNF446, IGLV5-48, BTF3P4, TTC39B, SFT2D2, ANO9, ARFGEF3, FNDC1, PAX4, ZNF521, NHSL2, COL16A1, CCDC88C, PGGHG,
CD3E, LST1, AMBRA1, TBC1D22A, IFI44L, PKNOX2, HLX, CECR7, ELOA3DP, TULP4, PTGDS, LCP2, RP11-639F1.3, ZNF586, ST8SIA1, GARRE1, EEF2K, ANKRD44, HLA-B, GGA2, LRP1, ZNF8, TMCO4, TMEM127, DOP1B,
ZNF445, H2BP1, VPS13D, ITGAL, MAPK15, CYP4A44P, CLEC2D, IL2RB, ARHGEF10L, ZNF587, IGLV3-4, RIGI, PCNX2, TRAPPC12, CARD11, MAU2, TNFRSF21, CSNK1G1, FCMR, H6PD, TBX4, PLXDC1, CSMD1, RP11-427P5.2, GTF2IRD2,
SACK1E, SLFN5, SZT2, SLC25A42, TNFRSF4, RNF213, RP11-512N21.1, HEMK1, RUNDC3B, PLEKHA3, PDZD2, RRP7BP, SLC23A1, OAS2, CD7, IRF8, STEAP2, ANOS2P, GRAP2, MPV17L, GTF2H2, FGD5, CUL9, SLC15A3, MAPK13,
OR8X1P, PLXNB1, CTBP1, RP6-60B16.1, PF4, AEBP1, TMTC2, AR, AC136896.2, GSE1, MYORG, ST14, TBC1D27P, AFDN, MYH14, PCSK7, ZNF490, CD22, GSN, PEX26, KIF21B, GZMM, ELAVL3, IGHV4-39, SFRP4,
RPL7L1P4, KLHL6, LPP, GGN, ZNF154, LMF1, MECOM, PARVG, RP11-188C12.2, SLCO2B1, INO80D, RP11-753G20.2, CDH8, PHC3, ANKRD65, KIAA1217, ESR1, HLA-V, IFIH1, ADGRA2, FLI1, CD180, SP100, MDM4, WDFY4,
C4B_2, CTC-281F24.5, SEMA4D, SETD1B, MARF1, ZBP1, PLCB2, CD37, SPTBN2, SH2D3A, SEPTIN1, TJP3, AKNA, BCAM, NFIA, PATJ, CLSTN3, BEST1, LARGE1, PLXNB2, ZSWIM1, OR8G7P, NOTCH4, TIFAB, PTPRF
